Canavan disease pathway
Rattus norvegicus, Rat Genome Database Pathway Ontology annotations

A rare autosomal recessive condition characterized by degeneration of the nervous system due to white matter vacuolization and demeylination. It results from defects in ASPA, aspartoacylase gene involved in several amino acid metabolic pathways.

Identifier: PW:0001417
Synonyms: Canavan-Van Bogaert-Bertrand disease pathway
Parent terms: is a neurodegenerative pathway; is a inborn error of brain metabolic pathway
Evidence codes: ISO sequence orthology

Genes annotated directly: ISO from SMPDB (14):
- Ddo (D-aspartate oxidase)
- Asrgl1 (asparaginase and isoaspartyl peptidase 1)
- Il4i1 (interleukin 4 induced 1)
- Ass1 (argininosuccinate synthase 1)
- Asns (asparagine synthetase (glutamine-hydrolyzing))
- Asl (argininosuccinate lyase)
- Aspa (aspartoacylase)
- Adsl (adenylosuccinate lyase)
- Nars1 (asparaginyl-tRNA synthetase 1)
- Cad (carbamoyl-phosphate synthetase 2, aspartate transcarbamylase, and dihydroorotase)
- Abat (4-aminobutyrate aminotransferase)
- Adss1 (adenylosuccinate synthase 1)
- Dars1 (aspartyl-tRNA synthetase 1)
- Gad1 (glutamate decarboxylase 1)
